Pristhesancus plagipennis: curated Gene Ontology annotations
Source: UniProt-GOA
Evidence codes: EXP inferred from experiment

extracellular region (cellular component, GO:0005576)
- A0A2K8JW87 (Venom peptide U-reduvitoxin-Pp19): located in, EXP PMID:29472578; located in, EXP PMID:38889720
